Organism: Homo sapiens
Source: Rat Genome Database disease ontology annotations
Evidence codes: IAGP association of genotype and phenotype; IEP expression pattern

Genes annotated directly (5):
- PTEN (phosphatase and tensin homolog): IEP PMID:22737271
- STAT1 (signal transducer and activator of transcription 1): IEP PMID:15994429
- TSC2 (TSC complex subunit 2): IEP PMID:19265534
- OGG1 (8-oxoguanine DNA glycosylase): IAGP PMID:17932460; IEP PMID:19265534
- STAT3 (signal transducer and activator of transcription 3): IEP PMID:15994429

Shown not to apply (1):
- OGG1 : no association, IAGP PMID:17932460

Further genes annotated to more specific terms (2):
MTOR, PKD1

Disease: angiomyolipoma
A cell type benign neoplasm that is primarily located in the kidneys but may be found in the lungs, liver or other organs and is derived from perivascular epithelioid cells.
Identifier: DOID:3314
Synonyms: angiomyolipomas
Parent terms: is a cell type benign neoplasm; is a perivascular epithelioid cell tumor; is a Adipose Tissue Neoplasms
Child terms with annotated genes: hepatic angiomyolipoma (1); kidney angiomyolipoma (2)
